# TG(20:0/20:1(11Z)/20:4(5Z,8Z,11Z,14Z))[iso6]

Organism: Homo sapiens
Source: Harmonizome dataset HMDB Metabolites of Enzymes
Set type: metabolite
Association: protein-metabolite associations by manual literature curation
Measurement: association by literature curation

Genes (30):
CPT1B, LIPC, PLB1, PNPLA2, APOC2, DGAT2, GPAT3, P4HB, LIPA, PNLIPRP3, PNLIP, PLIN4, MTTP, LIPG, LIPF, PNLIPRP1, DGAT1, MOGAT1, MGLL, CES1, LPL, CPT1A, CEL, MOGAT2, PNPLA3,
MOGAT3, LIPE, CPT2, PNLIPRP2, PNPLA4

Link: http://www.hmdb.ca/metabolites/HMDB05419
